# SODIUM DIETHYLDITHIOCARBAMATE

Organism: Homo sapiens
Source: DSigDB
Evidence: PubChem bioassay activity

Targets (6):
- HSPB1 (heat shock protein family B (small) member 1): Ratio Potency (uM) 3.36544 uM
- TDP1 (tyrosyl-DNA phosphodiesterase 1): Potency 23.715 uM
- AR (androgen receptor): Potency 13.3332 uM; Potency 34.971 uM
- CYP19A1 (cytochrome P450 family 19 subfamily A member 1): Potency 7.7585 uM; Potency 23.7101 uM
- NFE2L2 (NFE2 like bZIP transcription factor 2): Ratio Potency (uM) 8.70522 uM
- PPARG (peroxisome proliferator activated receptor gamma)
